Organism: Mus musculus
Source: Alliance of Genome Resources curated wild-type expression
Aspect: anatomical structure

Genes expressed here (14):
- Etv4 (ets variant 4): (TS22, RNA in situ) PMID:19384958
- Atoh1 (atonal bHLH transcription factor 1): (TS23, knock-in reporter) PMID:19782676
- Wnt9b (WNT family member 9B): (TS23, RNA in situ) PMID:19185060
- Tead3 (TEA domain family member 3): (TS25, RNA in situ) PMID:9502435
- Rara (retinoic acid receptor, alpha): (TS22, RNA in situ) PMID:2556642
- Klk8 (kallikrein related-peptidase 8): (TS23, RNA in situ) PMID:9487112
- Gjb1 (gap junction protein, beta 1): (TS22, immunohistochemistry) PMID:1338686
- Prrx1 (paired related homeobox 1): (TS25, RNA in situ) PMID:7577675
- Kat5 (K(lysine) acetyltransferase 5): (TS23, immunohistochemistry) PMID:18390577
- Fgfr2 (fibroblast growth factor receptor 2): (TS22, RNA in situ) PMID:1667382
- Gja1 (gap junction protein, alpha 1): (TS22, immunohistochemistry) PMID:1338686
- Il17b (interleukin 17B): (TS23, immunohistochemistry) PMID:15596145
- Crim1 (cysteine rich transmembrane BMP regulator 1): (TS24, knock-in reporter) PMID:17106887
- Hoxc11 (homeobox C11): (TS23, RNA in situ) PMID:9510030

Further genes annotated to more specific terms (56):
Avil, Axin2, Bmp6, C130021I20Rik, Cdkn1a, Cdon, Col12a1, Crabp1, Daam2, Dkk1, Dlx3, Ecm1, En1, Epha2, Esrra, Ext1, Fgf10, Foxi3, Gas1, Gdf10, Glis1, Has1, Has2, Has3, Hmcn2,
Hmgn1, Hoxa13, Lgr6, Limk1, Loricrin, Matn1, Matn2, Msx1, Ntn1, Prdm1, Prr5l, Rarg, Rnf43, Rpl10, Rspo2, Sall1, Tbx3, Tpm1, Wif1, Wnt10a, Wnt10b, Wnt11, Wnt16, Wnt3, Wnt4,
Wnt6, Wnt7a, Wnt7b, Zfhx4, Zfp704, Znrf3

Structure: forelimb skin
Identifier: EMAPA:32612
Parent terms: part of forelimb; part of limb skin
Child terms with annotated genes: hand skin (31); forelimb dermis (12); forelimb epidermis (25); arm skin (3)
